# Cone/cone-rod dystrophy

Organism: Homo sapiens
Source: Human Phenotype Ontology gene annotations

Genes with this phenotype in their diseases (54):
- ALPK1 (alpha kinase 1): retinal dystrophy, optic nerve edema, splenomegaly, anhidrosis, and migraine headache syndrome (OMIM:614979, 6/15)
- CEP19 (centrosomal protein 19): Bardet-Biedl syndrome (ORPHA:110, very frequent)
- BBS2 (Bardet-Biedl syndrome 2): Bardet-Biedl syndrome (ORPHA:110, very frequent)
- SDCCAG8 (SHH signaling and ciliogenesis regulator SDCCAG8): Bardet-Biedl syndrome (ORPHA:110, very frequent)
- ALMS1 (ALMS1 centrosome and basal body associated protein): Alström syndrome (ORPHA:64, very frequent); Alstrom syndrome (OMIM:203800)
- BBS5 (Bardet-Biedl syndrome 5): Bardet-Biedl syndrome (ORPHA:110, very frequent)
- TTC8 (tetratricopeptide repeat domain 8): Bardet-Biedl syndrome (ORPHA:110, very frequent)
- KCNV2 (potassium voltage-gated channel modifier subfamily V member 2): cone dystrophy with supernormal rod response (OMIM:610356)
- BBIP1 (BBSome interacting protein 1): Bardet-Biedl syndrome (ORPHA:110, very frequent)
- TRIM32 (tripartite motif containing 32): Bardet-Biedl syndrome (ORPHA:110, very frequent)
- GUCA1A (guanylate cyclase activator 1A): cone dystrophy 3 (OMIM:602093)
- ABCA4 (ATP binding cassette subfamily A member 4): cone-rod dystrophy 3 (OMIM:604116)
- ARL6 (ARF like GTPase 6): Bardet-Biedl syndrome (ORPHA:110, very frequent)
- POC1B (POC1 centriolar protein B): cone-rod dystrophy 20 (OMIM:615973)
- HMX1 (H6 family homeobox 1): oculoauricular syndrome (OMIM:612109, 1/3)
- MKKS (MKKS centrosomal shuttling protein): Bardet-Biedl syndrome (ORPHA:110, very frequent)
- BBS10 (Bardet-Biedl syndrome 10): Bardet-Biedl syndrome (ORPHA:110, very frequent)
- NPHP1 (nephrocystin 1): Bardet-Biedl syndrome (ORPHA:110, very frequent)
- BBS1 (Bardet-Biedl syndrome 1): Bardet-Biedl syndrome (ORPHA:110, very frequent)
- ADAM9 (ADAM metallopeptidase domain 9): cone-rod dystrophy 9 (OMIM:612775)
- ATXN7 (ataxin 7): Spinocerebellar ataxia type 7 (ORPHA:94147, very frequent)
- LZTFL1 (leucine zipper transcription factor like 1): Bardet-Biedl syndrome (ORPHA:110, very frequent); Bardet-Biedl syndrome 17 (OMIM:615994, 1/2)
- PROM1 (prominin 1): cone-rod dystrophy 12 (OMIM:612657)
- PCYT1A (phosphate cytidylyltransferase 1A, choline): Spondylometaphyseal dysplasia-cone-rod dystrophy syndrome (ORPHA:85167, very frequent); spondylometaphyseal dysplasia-cone-rod dystrophy syndrome (OMIM:608940)
- CACNA2D4 (calcium voltage-gated channel auxiliary subunit alpha2delta 4): retinal cone dystrophy 4 (OMIM:610478)
- SLC19A2 (solute carrier family 19 member 2): thiamine-responsive megaloblastic anemia syndrome (OMIM:249270)
- IFT27 (intraflagellar transport 27): Bardet-Biedl syndrome (ORPHA:110, very frequent); Bardet-Biedl syndrome 19 (OMIM:615996, 1/1)
- TTLL5 (tubulin tyrosine ligase like 5): cone-rod dystrophy 19 (OMIM:615860)
- RPGRIP1 (RPGR interacting protein 1): cone-rod dystrophy 13 (OMIM:608194)
- BBS4 (Bardet-Biedl syndrome 4): Bardet-Biedl syndrome (ORPHA:110, very frequent)
- WDPCP (WD repeat containing planar cell polarity effector): Bardet-Biedl syndrome (ORPHA:110, very frequent)
- CFAP410 (cilia and flagella associated protein 410): axial spondylometaphyseal dysplasia (OMIM:602271, 10/11)
- IFT172 (intraflagellar transport 172): Bardet-Biedl syndrome (ORPHA:110, very frequent)
- CNNM4 (cyclin and CBS domain divalent metal cation transport mediator 4): Jalili syndrome (OMIM:217080)
- UNC119 (unc-119 lipid binding chaperone): cone-rod dystrophy 24 (OMIM:620342, 2/3)
- GUCY2D (guanylate cyclase 2D, retinal): cone-rod dystrophy 6 (OMIM:601777)
- CFAP418 (cilia and flagella associated protein 418): Bardet-Biedl syndrome (ORPHA:110, very frequent); cone-rod dystrophy 16 (OMIM:614500); bardet-biedl syndrome 21 (OMIM:617406)
- CEP290 (centrosomal protein 290): Bardet-Biedl syndrome (ORPHA:110, very frequent)
- CRX (cone-rod homeobox): cone-rod dystrophy 2 (OMIM:120970)
- IFT74 (intraflagellar transport 74): Bardet-Biedl syndrome (ORPHA:110, very frequent)
- SCLT1 (sodium channel and clathrin linker 1): Bardet-Biedl syndrome (ORPHA:110, very frequent)
- AIPL1 (AIP like 1 HSP90 co-chaperone): Leber congenital amaurosis 4 (OMIM:604393)
- RAX2 (retina and anterior neural fold homeobox 2): cone-rod dystrophy 11 (OMIM:610381)
- BBS12 (Bardet-Biedl syndrome 12): Bardet-Biedl syndrome (ORPHA:110, very frequent)
- PITPNM3 (PITPNM family member 3): cone-rod dystrophy 5 (OMIM:600977)
- PDE6C (phosphodiesterase 6C): cone dystrophy 4 (OMIM:613093)
- RAB28 (RAB28, member RAS oncogene family): cone-rod dystrophy 18 (OMIM:615374, 5/5)
- NGLY1 (N-glycanase 1): Alacrimia-choreoathetosis-liver dysfunction syndrome (ORPHA:404454, very rare)
- UBAP1L (ubiquitin associated protein 1 like): Zeitz-Han retinal dystrophy (OMIM:621558, 4/4)
- CACNA1F (calcium voltage-gated channel subunit alpha1 F): X-linked cone-rod dystrophy 3 (OMIM:300476)
- BBS9 (Bardet-Biedl syndrome 9): Bardet-Biedl syndrome (ORPHA:110, very frequent)
- MKS1 (MKS transition zone complex subunit 1): Bardet-Biedl syndrome (ORPHA:110, very frequent)
- SCAPER (S-phase cyclin A associated protein in the ER): Bardet-Biedl syndrome (ORPHA:110, very frequent)
- BBS7 (Bardet-Biedl syndrome 7): Bardet-Biedl syndrome (ORPHA:110, very frequent)

Genes in whose patients this phenotype was looked for and not seen (1):
- PIBF1 (progesterone immunomodulatory binding factor 1): Joubert syndrome 33 (OMIM:617767, 0/6)

Identifier: HP:0000548
Synonyms: Cone rod dystrophy; Cone-rod retinal dystrophy
Parent terms: is a Retinal dystrophy
